TBP-class protein binding
Xenopus tropicalis, Gene Ontology annotations

Binding to a member of the class of TATA-binding proteins (TBP), including any of the TBP-related factors (TRFs).

Identifier: GO:0017025
Parent terms: is a general transcription initiation factor binding
Aspect: molecular function
Evidence codes: IBA biological aspect of ancestor; IEA electronic annotation

Genes annotated directly (8):
- taf1 (TATA-box binding protein associated factor 1): enables, IEA; IBA
- taf12 (TATA-box binding protein associated factor 12): enables, IBA
- gtf2b (general transcription factor 2B): enables, IEA; IBA
- dr1 (down-regulator of transcription 1): enables, IBA
- brf1 (BRF1 general transcription factor IIIB subunit): enables, IEA
- gtf2a2 (general transcription factor IIA 2): enables, IBA
- btaf1 (B-TFIID TATA-box binding protein associated factor 1): enables, IEA
- brf2 (BRF2 general transcription factor IIIB subunit): enables, IEA; IBA
